Organism: Homo sapiens
Source: ChEA3 tissue library, lung
Content: genes co-expressed with the factor in samples of this tissue

Co-expressed genes (300):
ANKRD61, AC019084.7, RP11-325L12.3, RSL24D1P6, RPS26P34, NDUFA3P3, BGLAP, HSBP1P2, CISD1P1, RP11-433B3.1, RP1-151B14.9, CYCSP33, RP11-368J21.4, ATP5MC1P5, AC005740.3, RP4-756H11.4, RP11-649E7.8, RP11-406H23.5, MTND2P29, RP5-837M10.1, CYP4F33P, RPS2P41, RP1-149A16.16, HMGN2P34, RPL31P52,
B3GALNT1P1, NPM1P9, RP11-403B2.3, IDH3B, CTD-2547E10.5, IMP3P1, RP4-682E18.1, VPS25, LONRF2P1, CDY12P, CDY13P, RP11-464I4.1, CTD-2102P23.1, RP11-51L5.4, ZSCAN16, RP11-693N9.1, RP11-162O14.1, RP11-162O14.2, RP11-561N12.6, RP1-232L24.4, PTH2, RARRES2P9, RP11-457M11.6, MMADHC, RP11-454H13.1,
GTF2F2P1, RP11-740N7.3, SPINK2, PARS2, RPL29P29, POC5, TMOD4, ZNF134, LIN7B, ZNF815P, THAP10, OR1D3P, BRMS1, NTAQ1, PCDHB19P, RP11-290I21.2, ARF1P1, DUX4L52, CCT8, SMG8, CTD-2643K12.1, HASPIN, TBC1D3G, ZFP1, TIGD2,
AC006133.7, RP5-875O13.7, CCDC43, RP11-216L13.16, TMEM203, AC004985.12, MRPS26, TRAJ37, MOSPD1, FIBP, ABCF2, DDX49, ZNF286A, NANP, CDK5, RP11-112N19.1, TBCC, PPIL1, RP11-439K3.4, ULBP2, RP11-447H19.3, PABPC1P3, ZNF287, RP11-259G18.1, UBE2G1,
MPG, TCTN3, RRP36, BMS1P9, TIMM29, MRPL37, BTF3P8, IARS1, SLC35F2, TRBVB, RP11-302K17.4, MRPL11, STAMBP, HCCS, RP11-62E14.2, THRSP, DDX28, RPP25L, ERCC8, BNIP1, RP11-4K3__A.3, EEF1A1P3, CCDC87, FASTKD2, RP11-165D20.1,
MGME1, RP11-3M1.3, TBL3, EIF4EBP1, KCNJ5-AS1, RP11-426L16.10, DCPS, NUP37, RP11-295B17.6, GCSHP5, KDELR2, EIF3I, GCDH, PTDSS1, MRPS34, YIF1A, CCT7, NSF, SCRN1, TAF7, PRELID1, PSMA5, RLIG1, OR4A48P, ZW10,
NDUFB10, WDCP, PPP2CA, RPL35AP32, EEFSEC, ZBTB9, CDA, NDUFA8, RIOX1, PSPH, SPDYE12, NKAIN1P1, RAN, MRPL28, HSPE1-MOB4, RHOQP1, BOLA1, EMC9, SMS, TRIM60P18, MYL6P1, PDZD11, ESPNP, YWHAQ, MRPS22,
PRDX4, RP11-384C12.1, YDJC, AC009945.4, IGKV1OR2-1, AL021546.6, PSMB5, RP11-598O8.1, KCNH4, CUEDC2, BCS1L, SHLD1, SAE1, MIS18A, TDP1, MRPL35, DCAF4L1, TCFL5, RLN1, ATP5MF-PTCD1, COPB1, RP11-144C15.2, UQCC4, NCBP1, GPN1,
TOMM70, POLR3C, C6orf52, MTND1P3, SNW1, SAAL1, RP11-727A23.1, ZNF845, PGBD1, SSNA1, NTMT1, RPS12P26, PREB, RP1-106C24.1, HTATSF1, MDH1, TIMM23, RP11-252I14.1, ABCE1, RPL36P18, DPM1, AC084219.2, LDHA, BIK, MED8,
RPS5, PSMD10, MORF4L2, ZSWIM3, BUB3, RITA1, RFC4, NEDD8, SYCE2, MTCYBP19, MTCH2, TP53RK, GLE1, SPMIP4, CYC1, NPM1P51, KTI12, RP11-111K18.1, GFM2, PNO1, RP1-15D7.1, RTF2, NAXE, PET117, CYSRT1,
NDUFS3, ZNF511, SNRPB, MT1XP1, ATP5F1B, LINC03041, PHF23, CLPP, SF3A3, MRM3, MED27, KNSTRN, HOXA11, ARFIP2, TBCB, SFXN1, ELP1, ELOF1, KARS1, TARS1, BYSL, TSSC4, HAX1, PEX12, C1orf35,
EPRS1, NAA15, ANAPC13, ABHD10, THOC3, TRIM27, UMPS, ZNF581, SEC23B, CDC23, ELOVL6, EIF2S2, ITPA, RPUSD1, EMC6, TRIAP1, POLR3F, TLCD4-RWDD3, MRPS35, ATP5MC3, BLOC1S4, FH, CNTNAP3P5, SEC13, SPTLC1P4

Transcription factor: ZNF416 (zinc finger protein 416)
